Organism: Homo sapiens
Source: MSigDB 2026.2.Hs, Human Phenotype Ontology

Members (755):
AARS1, ABCC6, ACBD6, ACOX1, ACSL4, ADAMTS10, ADAMTS17, ADAMTS18, ADAMTS2, ADAMTSL1, ADAMTSL2, ADAMTSL4, ADGRL1, ADGRV1, ADNP, AEBP1, AFF4, AGBL5, AGK, AHDC1, AHR, AIFM1, AIPL1, AKT1, ALDH18A1,
ALDH1A3, ALDH3A2, ALMS1, AMMECR1, AMOTL1, ANKRD11, ANTXR1, AP1B1, AP1G1, AP3D1, APC2, ARCN1, ARHGEF2, ARID1A, ARID1B, ARID2, ARL6, ARPC4, ARR3, ARV1, ASCC3, ASH1L, ASPH, ASXL1, ASXL3,
ATAD3A, ATF6, ATP6AP1, ATP6V0A2, ATP6V1A, ATP6V1B2, ATP6V1E1, ATRX, ATXN7L3, B3GALNT2, B3GALT6, B3GAT3, B3GLCT, B4GALT1, B4GALT7, BAP1, BAZ1B, BBIP1, BBS1, BBS10, BBS12, BBS2, BBS4, BBS5, BBS7,
BBS9, BCL11B, BEST1, BFSP2, BICRA, BLOC1S3, BLTP1, BMP4, BPTF, BRAF, BRCA1, BRCA2, BRD4, BRIP1, BUD23, C12orf57, C1QBP, CABP4, CACNA1F, CACNA1G, CAMK2B, CAMK2G, CAMSAP1, CAMTA1, CANT1,
CAPRIN1, CARS1, CASK, CASZ1, CBS, CC2D2A, CCDC28B, CCDC47, CCNQ, CDC45, CDK8, CENPT, CEP19, CEP290, CFAP20, CFAP418, CHAMP1, CHD3, CHD4, CHD6, CHM, CHMP1A, CHRDL1, CHST14, CHST3,
CHST6, CILK1, CLCN3, CLDN11, CLDN16, CLDN19, CLIP2, CLN3, CLP1, CNGA3, CNGB3, CNNM4, CNOT3, COL11A1, COL11A2, COL12A1, COL17A1, COL18A1, COL1A1, COL1A2, COL25A1, COL2A1, COL3A1, COL4A1, COL4A3,
COL4A4, COL4A5, COL4A6, COL5A1, COL8A2, COL9A1, COL9A2, COL9A3, COPZ1, COX7B, CPSF1, CRB1, CREBBP, CRELD1, CRIPT, CRNKL1, CRPPA, CRX, CRYAA, CRYAB, CRYBA2, CRYBA4, CRYBB1, CRYBB2, CRYGC,
CRYGD, CSGALNACT1, CSPP1, CSTA, CTCF, CTNNB1, CTSK, CYP1B1, CYP4V2, DAG1, DBR1, DDX6, DNAJC21, DNAJC30, DOHH, DOT1L, DPAGT1, DPF2, DPH5, DPYD, DSE, DYRK1A, EBF3, EDEM3, EED,
EFEMP1, EFL1, EHMT1, EIF2S3, EIF4H, ELN, ELOVL4, ELP1, EMC1, EMILIN1, EP300, EPHA2, EPRS1, ERBB3, ERCC2, ERCC3, ERCC4, ERCC6, ERCC8, ERI1, ERMARD, EXOSC2, EXOSC5, FAAP100, FAM111A,
FAM177A1, FANCA, FANCB, FANCC, FANCD2, FANCE, FANCF, FANCG, FANCI, FANCL, FANCM, FBN1, FBN2, FBXO11, FBXO22, FBXW11, FBXW7, FDXR, FEM1B, FGD1, FGF3, FGFR2, FGFR3, FIBP, FKBP14,
FKBP6, FKRP, FKTN, FLCN, FLNA, FN1, FOXL2, FOXP1, FSD1L, FZD4, FZD5, GABRD, GALNT2, GATAD2B, GDF6, GJA1, GJA5, GJA8, GJC2, GLE1, GLRA2, GLRB, GMPPB, GNAT2, GNB2,
GNB3, GNPTAB, GNPTG, GPAA1, GPR143, GPR156, GPR179, GRHL2, GRIA1, GRK1, GRM6, GTF2E2, GTF2H5, GTF2I, GTF2IRD1, GTF2IRD2, GTPBP2, GUCY2D, GZF1, H1-4, H4C3, H4C5, HACE1, HADHA, HCCS,
HDAC4, HDAC8, HERC1, HERC2, HGD, HIVEP2, HK1, HNRNPK, HNRNPR, HRAS, HS6ST2, HSPG2, HTT, HUWE1, HYAL2, IARS2, IDH3G, IFIH1, IFT122, IFT140, IFT172, IFT27, IFT43, IFT52, IFT74,
IGF1, IMPDH1, INTS1, INTS11, IPO8, IQCB1, IQSEC2, IRX5, ITGAV, ITPR1, JAG1, JKAMP, KANSL1, KAT5, KAT6A, KAT8, KCNAB2, KCNE5, KCNH1, KCNJ13, KCNV2, KDM2B, KDM5B, KDM5C, KDM6B,
KERA, KIAA0586, KIAA0753, KICS2, KIDINS220, KIF11, KIF21A, KIFBP, KMT2B, KMT2C, KRAS, KRT14, KRT5, LAMA1, LAMB2, LAMP2, LARGE1, LAS1L, LCA5, LIG4, LIMK1, LMBRD2, LMX1B, LOX, LOXL3,
LRAT, LRIT3, LRMDA, LRP2, LRP5, LRPAP1, LRRC32, LRRC7, LRRC8C, LTBP2, LTBP3, LUZP1, LZTFL1, MAD2L2, MADD, MAF, MAG, MAGEL2, MAN1B1, MAN2B1, MANF, MAP2K1, MAP2K2, MAP3K7, MARK2,
MARK3, MAU2, MBD5, MBTPS2, MC1R, MED12, MED12L, MED13L, MED16, MED25, METTL27, MFRP, MFSD8, MID1, MIR184, MKKS, MKRN3, MKS1, MLXIPL, MMP23B, MPLKIP, MSL2, MSX2, MYO1H, MYO5A,
MYO7A, MYOC, MYT1L, NADK2, NALCN, NAV3, NBAS, NCF1, NDP, NDRG1, NDUFB11, NEDD4L, NEK1, NEUROD2, NFIX, NHEJ1, NIPBL, NMNAT1, NOG, NONO, NOS3, NOTCH2, NOTCH3, NPAP1, NPHP1,
NPR3, NR2F1, NR6A1, NRAS, NRL, NSD1, NT5C2, NYX, OAT, OCA2, OFD1, OGT, OPN1LW, OPN1MW, OPTN, OTUD5, OTX2, OVOL2, P3H2, P4HA2, PACS1, PACS2, PAK2, PALB2, PAN2,
PAX2, PAX6, PBX1, PCNT, PCYT1A, PDE4D, PDE6B, PDE6C, PDE6H, PDGFRB, PDPN, PDZD7, PDZD8, PEX11B, PGAP2, PGAP3, PGM2L1, PHIP, PHOX2A, PIEZO2, PIGA, PIGG, PIGL, PIGO, PIGQ,
PIGT, PIGU, PIGV, PIGW, PIGY, PIK3CA, PIK3R1, PITX2, PLOD1, PLOD3, PMM2, PNPLA6, POC1B, POGZ, POLR1C, POLR3A, POLR3B, POLR3GL, POMGNT1, POMK, POMT1, POMT2, PPFIA3, PPM1D, PPOX,
PPP1R12A, PPP1R21, PPP2R5C, PPP2R5D, PQBP1, PRDM16, PRDM5, PRIMPOL, PRKAR1B, PRKCZ, PRMT7, PRPH2, PRPS1, PRR12, PRSS56, PSAP, PSMD12, PTBP1, PTEN, PTPN11, PUF60, PURA, PWAR1, PWRN1, RAB11B,
RAB28, RAD21, RAD50, RAD51, RAD51C, RAI1, RAP1B, RAX, RBM10, RD3, RDH12, RECQL4, RERE, RFC2, RFC4, RFWD3, RHOA, RIN2, RLBP1, RMRP, RNF113A, RNF2, RNU4-2, RNU4ATAC, RNU5B-1,
RNU6ATAC, ROBO1, ROBO3, RORA, RP1, RP2, RPE65, RPGR, RPGRIP1, RPL10, RRAS2, RS1, SAG, SATB1, SATB2, SCAPER, SCLT1, SCO2, SCUBE3, SDCCAG8, SETBP1, SETD5, SGSM3, SHOC2, SIN3A,
SIX6, SKI, SLC12A6, SLC25A24, SLC25A4, SLC2A10, SLC35A2, SLC38A8, SLC39A5, SLC39A8, SLC4A11, SLC6A6, SLC6A8, SLITRK6, SLX4, SMAD2, SMAD3, SMAD4, SMARCA4, SMARCAL1, SMARCB1, SMARCC2, SMARCD1, SMARCE1, SMC1A,
SMC3, SMG8, SMS, SNORD115-1, SNORD116-1, SNRPN, SOBP, SON, SOX10, SOX11, SOX2, SOX4, SOX5, SOX9, SPATA7, SPEN, SPOUT1, SPTSSA, SRCAP, SRRM2, STX1A, STXBP1, SYNE1, SYT1, TAF1,
TAF4, TAOK1, TARS1, TASP1, TBC1D23, TBC1D24, TBC1D32, TBC1D7, TBCE, TBL2, TCEAL1, TCF20, TCF4, TCTN2, TDO2, TEAD1, TEK, TFAP2A, TFAP2B, TFE3, TGFB2, TGFB3, TGFBI, TGFBR1, TGFBR2,
TGM5, THAP11, THG1L, THOC6, TIMM8A, TKFC, TLK2, TM2D3, TMEM216, TMEM270, TMEM63A, TMEM94, TMEM98, TNPO2, TOMM7, TRA2B, TRAPPC11, TRIM32, TRIM37, TRIT1, TRNT1, TRPM1, TRPV4, TSPAN7, TTC8,
TTLL5, TTR, TUB, TUBA1A, TUBB2B, TUBB3, TUBB4B, TULP1, TWIST2, TYR, UBAP1L, UBAP2L, UBE2T, UBE3A, UBE3B, UBE4B, UCHL1, UFC1, UNC119, UQCC3, USH2A, USP45, USP7, USP9X, VARS1,
VCAN, VPS13B, VPS37D, VPS50, VSX1, WAC, WDPCP, WDR19, WDR26, WDR35, WHRN, WSB2, XRCC2, XYLT1, XYLT2, YME1L1, YY1, ZBTB7A, ZC4H2, ZEB1, ZEB2, ZFX, ZMIZ1, ZMYM2, ZMYM3,
ZNF148, ZNF408, ZNF469, ZNF644, ZSWIM6

Gene list: HP_ABNORMALITY_OF_REFRACTION
Abnormality of refraction. An abnormality in the process of focusing of light by the eye in order to produce a sharp image on the retina. [https://orcid.org/0000-0002-0736-9199]
Exact source: HP:0000539
